# Ints2

Organism: Mus musculus
Source: miEAA, NPInter mature

microRNAs (8):
mmu-miR-200c-3p, mmu-miR-130b-3p, mmu-miR-881-3p, mmu-miR-429-3p, mmu-miR-710, mmu-miR-18a-3p, mmu-miR-200b-3p, mmu-miR-218-2-3p
